# CUCAUUA

Organism: Sus scrofa
Source: miEAA, miRBase Seed family mature

microRNAs (1):
- ssc-miR-421-5p
